Organism: Saccharomyces cerevisiae S288C
Source: Gene Ontology annotations
Aspect: molecular function
Evidence codes: IEA electronic annotation

Genes annotated directly (1):
- OLE1 (stearoyl-CoA 9-desaturase): enables, IEA

Further genes annotated to more specific terms (3):
- ERG3 (C-5 sterol desaturase)
- ERG5 (C-22 sterol desaturase)
- SUR2 (sphingosine hydroxylase)

GO term: oxidoreductase activity, acting on paired donors, with oxidation of a pair of donors resulting in the reduction of molecular oxygen to two molecules of water
Catalysis of an oxidation-reduction (redox) reaction in which hydrogen or electrons are transferred from each of two donors, and molecular oxygen is reduced to two molecules of water.
Identifier: GO:0016717
Parent terms: is a oxidoreductase activity, acting on paired donors, with incorporation or reduction of molecular oxygen
Child terms with annotated genes: acyl-CoA desaturase activity (1); sphingolipid delta-4 desaturase activity (1); sterol desaturase activity (2)
